# snRNA binding

Organism: Arabidopsis thaliana
Source: Gene Ontology annotations
Aspect: molecular function
Evidence codes: IBA biological aspect of ancestor

Binding to a small nuclear RNA (snRNA).

Genes annotated directly (2):
- AT5G51130 (S-adenosyl-L-methionine-dependent methyltransferases superfamily protein): enables, IBA
- AT2G43370 (RNA-binding (RRM/RBD/RNP motifs) family protein): enables, IBA

Further genes annotated to more specific terms (26):
- MEE5 (Ribosomal protein S5/Elongation factor G/III/V family protein)
- AT4G03120 (C2H2 and C2HC zinc fingers superfamily protein)
- emb1644 (Small nuclear ribonucleoprotein family protein)
- U1A (spliceosomal protein U1A)
- MAC5C (CCCH-type zinc fingerfamily protein with RNA-binding domain-containing protein)
- U2A' (U2 small nuclear ribonucleoprotein A)
- SAP130b (Cleavage and polyadenylation specificity factor (CPSF) A subunit protein)
- LSM2 (Small nuclear ribonucleoprotein family protein)
- LIS (WD-40 repeat family protein / small nuclear ribonucleoprotein Prp4p-like protein)
- AT3G10845 (RNA-binding (RRM/RBD/RNP motifs) family protein)
- AT1G01940 (Cyclophilin-like peptidyl-prolyl cis-trans isomerase family protein)
- AT4G38780 (pre-mRNA-processing-splicing factor-like protein)
- SUS2
- SAP130a (Cleavage and polyadenylation specificity factor (CPSF) A subunit protein)
- AT2G05720 (Transducin/WD40 repeat-like superfamily protein)
- AT3G48840 (RNA-binding (RRM/RBD/RNP motifs) family protein)
- AT3G48835 (polynucleotide adenylyltransferase domain/RNA recognition motif protein)
- U6acat (ncRNA)
- AT1G09230 (RNA-binding (RRM/RBD/RNP motifs) family protein)
- MAC5A (CCCH-type zinc fingerfamily protein with RNA-binding domain-containing protein)
- MAC5B (CCCH-type zinc fingerfamily protein with RNA-binding domain-containing protein)
- AT1G13030 (sphere organelles protein-like protein)
- AT5G25230 (Ribosomal protein S5/Elongation factor G/III/V family protein)
- EMB140 (EMBRYO DEFECTIVE 140)
- U1-70K (U1 small nuclear ribonucleoprotein-70K)
- U6-29 (ncRNA)

Identifier: GO:0017069
Synonyms: small nuclear RNA binding
Parent terms: is a RNA binding
Child terms with annotated genes: U6 snRNA binding (9); U1 snRNA binding (7); U2 snRNA binding (6); U4 snRNA binding (3); U4atac snRNA binding (1); U5 snRNA binding (5); U12 snRNA binding (1)
